Gene list: MP:0008263 abnormal hippocampus CA1 region morphology
Species: Mus musculus
Database: Enrichr library MGI Mammalian Phenotype 2017
Set type: genes associated with a phenotype

Genes (23):
Mapt, Gnptab, Ptpn6, Clstn3, Agtr2, Eif4ebp2, Tnr, Brinp1, Abi2, Cav1, Trib2, Prnp, Gabbr2, Nfix, Chmp2b, Hdac2, Slc1a2, Rgs2, Zbtb20, Cd81, Dpysl4, Reln, Gabra5
